Relations of Homo sapiens C1orf74 in MSigDB transcription factor motif sets, through Pathway Commons

C1orf74 has its expression controlled by CREB1.